Lead Poisoning
Homo sapiens, DisGeNET, curated associations

UMLS: C0023176
Class: Injury or Poisoning

Associated genes (7):
- ALAD (aminolevulinate dehydratase): score 0.50; CTD; 3 papers
- VDR (vitamin D receptor): score 0.31; CTD; 2 papers
- HFE (homeostatic iron regulator): score 0.30; CTD; 1 papers
- MMP9 (matrix metallopeptidase 9): score 0.30; CTD; 1 papers
- XRCC3 (X-ray repair cross complementing 3): score 0.30; CTD; 1 papers
- XPO5 (exportin 5): score 0.30; CTD; 1 papers
- MT4 (metallothionein 4): score 0.30; CTD; 1 papers
